GO term: multivesicular body
Species: Nakaseomyces glabratus CBS 138
Database: Gene Ontology annotations
Description: A type of endosome in which regions of the limiting endosomal membrane invaginate to form internal vesicles; membrane proteins that enter the internal vesicles are sequestered from the cytoplasm.
Identifier: GO:0005771
Synonyms: multivesicular endosome; MVB; MVE
Parent terms: is a late endosome
Aspect: cellular component
Evidence codes: IEA electronic annotation

Genes annotated directly (2):
- CAGL0E06226g: located in, IEA
- CAGL0G01430g: located in, IEA
